# MCM2

Organism: Saccharomyces cerevisiae
Source: YeastEnrichr library PPI Hubs BioGRID 2018
Set type: interaction partners of the named gene

Genes (85):
- NAB2 (mRNA-binding protein NAB2)
- HHF2 (histone H4)
- CLB5 (B-type cyclin CLB5)
- POB3 (FACT complex subunit POB3)
- CTF4 (chromatin-binding protein CTF4)
- MCM10 (Mcm10p)
- SSA2 (Hsp70 family chaperone SSA2)
- HTB2 (histone H2B)
- PSF2 (DNA replication protein PSF2)
- HTA1 (histone H2A)
- PRE5 (proteasome core particle subunit alpha 6)
- HHF1 (histone H4)
- POL12 (DNA-directed DNA polymerase alpha subunit POL12)
- SSB2 (Hsp70 family ATPase SSB2)
- CSE4 (centromeric DNA-binding histone H3-like protein CSE4)
- ORC6 (origin recognition complex subunit 6)
- GLT1 (glutamate synthase (NADH))
- POL2 (DNA polymerase epsilon catalytic subunit)
- MMS22 (Mms22p)
- RFA1 (replication factor A subunit protein RFA1)
- SSA1 (Hsp70 family ATPase SSA1)
- HHT2 (histone H3)
- MPT5 (Mpt5p)
- BMH2 (14-3-3 family protein BMH2)
- HTB1 (histone H2B)
- RTT107 (Rtt107p)
- ORC2 (origin recognition complex subunit 2)
- CDC19 (pyruvate kinase CDC19)
- ADH1 (alcohol dehydrogenase ADH1)
- PSF3 (DNA replication protein PSF3)
- FUS3 (mitogen-activated serine/threonine-protein kinase FUS3)
- PFK2 (6-phosphofructokinase subunit beta)
- MCK1 (serine/threonine/tyrosine protein kinase MCK1)
- PSF1 (DNA replication protein PSF1)
- POC4 (Poc4p)
- ENO2 (phosphopyruvate hydratase ENO2)
- SLD3 (Sld3p)
- YTA7 (chromatin segregase YTA7)
- MCM4 (MCM DNA helicase complex subunit MCM4)
- POL1 (DNA-directed DNA polymerase alpha catalytic subunit POL1)
- DEF1 (DNA damage-responsive RNA polymerase-degradation factor DEF1)
- MCM5 (MCM DNA helicase complex subunit MCM5)
- TAH11 (Tah11p)
- SLD5 (DNA replication protein SLD5)
- CHL1 (DNA helicase)
- CTF18 (Ctf18p)
- DPB11 (protein kinase activating protein DPB11)
- TOF1 (Tof1p)
- DBF4 (protein serine/threonine kinase activating protein DBF4)
- MCM3 (MCM DNA helicase complex subunit MCM3)
- KIN1 (serine/threonine protein kinase KIN1)
- GCD7 (translation initiation factor eIF2B subunit beta)
- ORC5 (origin recognition complex subunit 5)
- MRC1 (chromatin-modulating protein MRC1)
- PRI1 (DNA primase subunit PRI1)
- PHO85 (cyclin-dependent serine/threonine-protein kinase PHO85)
- SBP1 (Sbp1p)
- ORC3 (origin recognition complex subunit 3)
- NOC3 (Noc3p)
- CDC45 (DNA replication initiation factor CDC45)
- MCM7 (DNA replication licensing factor MCM7)
- MCM2 (MCM DNA helicase complex subunit MCM2)
- KIN2 (serine/threonine protein kinase KIN2)
- HAT1 (histone acetyltransferase catalytic subunit HAT1)
- HHT1 (histone H3)
- TPS1 (alpha,alpha-trehalose-phosphate synthase (UDP-forming) TPS1)
- CDC6 (AAA family ATPase CDC6)
- PDC1 (indolepyruvate decarboxylase 1)
- KSS1 (mitogen-activated serine/threonine-protein kinase KSS1)
- CDC7 (serine/threonine protein kinase CDC7)
- RIX1 (Rix1p)
- PRP3 (U4/U6-U5 snRNP complex subunit PRP3)
- SLD2 (Sld2p)
- IME2 (protein kinase IME2)
- YPL150W (non-specific serine/threonine protein kinase)
- IPI3 (chromatin-binding/pre-rRNA-processing protein IPI3)
- ORC4 (origin recognition complex subunit 4)
- DIA2 (DNA-binding SCF ubiquitin ligase subunit DIA2)
- YEF3 (translation elongation factor EF-3)
- CSM3 (Csm3p)
- MCM6 (MCM DNA helicase complex subunit MCM6)
- HTA2 (histone H2A)
- ORC1 (origin recognition complex subunit 1)
- IPI1 (Ipi1p)
- SPT16 (chromatin-remodeling protein SPT16)
